cytochrome-c oxidase activity
Escherichia coli K-12, Gene Ontology annotations

Catalysis of the reaction: 4 Fe(II)-[cytochrome c] + O2 + 8 H+(in) = 4 Fe(III)-[cytochrome c] + 2 H2O + 4 H+(out).

Identifier: GO:0004129
Synonyms: cytochrome c oxidase activity
Parent terms: is a electron transfer activity; is a proton transmembrane transporter activity; is a oxidoreduction-driven active transmembrane transporter activity; is a oxidoreductase activity, acting on a heme group of donors; is a active monoatomic ion transmembrane transporter activity
Aspect: molecular function
Evidence codes: IBA biological aspect of ancestor; IEA electronic annotation

Genes annotated directly (3):
- cyoA (cytochrome bo3 subunit 2): contributes to, IBA | enables, IEA
- cyoB (cytochrome bo3 subunit 1): contributes to, IBA | enables, IEA
- cyoC (cytochrome bo3 subunit 3): contributes to, IBA | enables, IEA
